# triple-A syndrome

Organism: Xenopus laevis
Source: Alliance of Genome Resources disease annotations
Evidence codes: IEA electronic annotation

A syndrome characterized by achalasia, adrenal insufficiency and alacrima and has material basis in mutations in the AAAS gene that encodes ALADIN within the nuclear envelope and results in dysfunction of the autonomic nervous system.

Associated genes (1):
- aaas.L (aladin WD repeat nucleoporin L homeolog): implicated via orthology, IEA based on AAAS (Hsa)

Identifier: DOID:0050602
Synonyms: AAAS; AAAS-RELATED CONDITION; AAAS-RELATED DISORDERS; AAA syndrome; ACHALASIA-ADDISONIANISM-ALACRIMA (TRIPLE-A) SYNDROME; achalasia-addisonianism-alacrima syndrome
Parent terms: is a autosomal recessive disease; is a syndrome; is a Adrenal Insufficiency; is a achalasia
